# calcium-dependent protein kinase inhibitor activity

Organism: Mus musculus
Source: Gene Ontology annotations
Aspect: molecular function
Evidence codes: IBA biological aspect of ancestor; IDA direct assay; IEA electronic annotation; ISO sequence orthology

Binds to and stops, prevents or reduces the activity of a calcium-dependent protein kinase.

Genes annotated directly (3):
- Camk2n2 (calcium/calmodulin-dependent protein kinase II inhibitor 2): enables, IDA PMID:23051746; IBA; ISO; IEA
- Cib1 (calcium and integrin binding 1): enables, ISO
- Camk2n1 (calcium/calmodulin-dependent protein kinase II inhibitor 1): enables, IBA; ISO

Identifier: GO:0008427
Parent terms: is a calcium-dependent protein kinase regulator activity; is a protein serine/threonine kinase inhibitor activity
